# positive regulation of synaptic transmission

Organism: Xenopus tropicalis
Source: Gene Ontology annotations
Aspect: biological process
Evidence codes: IBA biological aspect of ancestor

Any process that activates or increases the frequency, rate or extent of synaptic transmission, the process of communication from a neuron to a target (neuron, muscle, or secretory cell) across a synapse.

Genes annotated directly: involved in, IBA (4):
- clstn1 (calsyntenin 1)
- clstn2 (calsyntenin 2)
- clstn3 (calsyntenin 3)
- nmu (neuromedin U)

Further genes annotated to more specific terms (17):
cacng7, grin2a, grin2d, cacng3, nalcn, cacng8, grin2b, rapsn, baiap3, slc24a1, cacng2, cacng4, slc24a2, rgs14, cacng5, fmr1, grin2c

Identifier: GO:0050806
Synonyms: up regulation of synaptic transmission; up-regulation of synaptic transmission; upregulation of synaptic transmission
Parent terms: is a positive regulation of cell communication; is a positive regulation of signaling; is a modulation of chemical synaptic transmission
Regulates: positively regulates chemical synaptic transmission
Child terms with annotated genes: positive regulation of neurotransmitter secretion (1); positive regulation of synaptic transmission, cholinergic (1); positive regulation of synaptic transmission, GABAergic (1); positive regulation of synaptic transmission, glutamatergic (6); long-term synaptic potentiation (7); positive regulation of neuromuscular synaptic transmission (1); negative regulation of long-term synaptic depression (1)
